microRNA set: HUWE1
Species: Homo sapiens
Database: miEAA, NPInter precursor

microRNAs (4):
- hsa-mir-1303
- hsa-mir-194-2
- hsa-mir-206
- hsa-mir-320a
